Disease: Eye Abnormalities
Species: Homo sapiens
Database: DisGeNET, curated associations
UMLS: C0015393
Class: Congenital Abnormality

Associated genes (17):
- JAG1 (jagged canonical Notch ligand 1): score 0.30; CTD; 3 papers
- APAF1 (apoptotic peptidase activating factor 1): score 0.30; CTD; 1 papers
- APC (APC regulator of Wnt signaling pathway): score 0.30; CTD; 1 papers
- BMPR1A (bone morphogenetic protein receptor type 1A): score 0.30; CTD; 1 papers
- BMPR1B (bone morphogenetic protein receptor type 1B): score 0.30; CTD; 1 papers
- CECR (cat eye syndrome chromosome region): score 0.30; CTD; 1 papers
- COL4A1 (collagen type IV alpha 1 chain): score 0.30; CTD; 1 papers
- NDST1 (N-deacetylase and N-sulfotransferase 1): score 0.30; CTD; 1 papers
- SHH (sonic hedgehog signaling molecule): score 0.30; CTD; 1 papers
- TFAP2A (transcription factor AP-2 alpha): score 0.30; CTD; 1 papers
- TGFB2 (transforming growth factor beta 2): score 0.30; CTD; 1 papers
- TGFBR2 (transforming growth factor beta receptor 2): score 0.30; CTD; 1 papers
- VSX1 (visual system homeobox 1): score 0.30; CTD; 1 papers
- IFT122 (intraflagellar transport 122): score 0.30; CTD; 1 papers
- FREM1 (FRAS1 related extracellular matrix 1): score 0.30; CTD; 1 papers
- SH3PXD2B (SH3 and PX domains 2B): score 0.30; CTD; 1 papers
- CRPPA (CDP-L-ribitol pyrophosphorylase A): score 0.30; CTD; 1 papers
